Gene list: Idiopathic aplastic anemia ORPHA:88
Species: Homo sapiens
Database: Enrichr library Orphanet Augmented 2021
Set type: genes associated with a disease
Resource: http://www.orphadata.org/

Genes (105):
CCR7, CD2, CD247, CD28, CD3D, CD3E, CD3G, CD40LG, CD48, CD5, CD52, CD69, CD7, CD8B, CD96, CST7, CTLA4, CXCR3, CXorf65, FASLG, FTH1P22, GFI1, GNLY, GPR171, GPR174,
GRAP2, GZMA, GZMB, GZMH, GZMK, GZMM, ICOS, IFNG, IL18RAP, IL2RB, IL2RG, KIR3DL2, KLRB1, LCK, LTA, NCR3, NKG7, P2RY10, PDCD1, PIM2, PRF1, PTPRCAP, RHOH, SBDS, SEPTIN1,
SH2D1A, SH2D2A, SIRPG, SIT1, SKAP1, SLAMF1, TBX21, TERC, TERT, THEMIS, TIGIT, TOMM20P2, TRAC, TRAT1, TRAV10, TRAV14DV4, TRAV16, TRAV17, TRAV19, TRAV2, TRAV20, TRAV21, TRAV22, TRAV23DV6, TRAV24,
TRAV25, TRAV27, TRAV29DV5, TRAV3, TRAV35, TRAV36DV7, TRAV4, TRAV41, TRAV5, TRAV6, TRBC1, TRBC2, TRBV13, TRBV14, TRBV15, TRBV18, TRBV19, TRBV2, TRBV27, TRBV28, TRBV30, TRBV9, TRDC, TRDV1, TRGV10,
TRGV2, UBASH3A, XCL1, XCL2, ZAP70
